VPS4A
Homo sapiens, Harmonizome dataset Pathway Commons Protein-Protein Interactions

vacuolar protein sorting 4 homolog A (S. cerevisiae). The protein encoded by this gene is a member of the AAA protein family (ATPases associated with diverse cellular activities), and is the homolog of the yeast Vps4 protein. In humans, two paralogs of the yeast protein have been identified. The former share a high degree of aa sequence similarity with each other, and also with yeast Vps4 and mouse Skd1 proteins. The mouse Skd1 (suppressor of K+ transport defect 1) has been shown to be really an yeast Vps4 ortholog. Functional studies indicate that both human paralogs associate with the endosomal compartments, and are involved in intracellular protein trafficking, similar to Vps4 protein in yeast. The gene encoding this paralog has been mapped to chromosome 16; the gene for the other resides on chromosome 18. [provided by RefSeq, Jul 2008] (NCBI Entrez Gene Database, 27183)

Link: http://www.ncbi.nlm.nih.gov/gene/27183
Set type: interacting protein
Association: protein-protein associations from low-throughput or high-throughput protein-protein interaction data
Measurement: association by data aggregation

Genes (684):
AASDHPPT, ABCE1, ABR, ABRAXAS1, ABRAXAS2, ACAP2, ACLY, ACOT11, ACSL5, ACTA1, ACTG1, ACTN4, ACTR1B, ADAM10, ADRM1, AFG3L2, AGK, AHNAK, AIDA, AIFM1, AKT1S1, ALDH8A1, ANKRD11, ANXA1, ANXA11,
ANXA2, ANXA3, ANXA4, ANXA5, ANXA6, ANXA7, ANXA9, AP1G1, AP1G2, AP1M2, AP2A1, AP2B1, AP2M1, AP3B1, AP3D1, ARAP1, ARCN1, ARF1, ARF4, ARHGAP35, ARHGAP8, ARHGEF10L, ARL1, ARL2, ARL6IP1,
ARL8A, ASAH1, ASPSCR1, ATAD1, ATG5, ATG7, ATM, ATP2A2, ATP5F1A, ATP5PO, ATP6V0C, ATP6V0D1, ATP6V1A, ATP6V1B2, ATP6V1C1, ATP6V1C2, ATP6V1D, ATP6V1E1, ATP6V1G1, ATP6V1H, BABAM1, BABAM2, BAZ1A, BAZ1B, BCAP29,
BCAP31, BCCIP, BET1, BIN1, BLOC1S5, BLOC1S6, BRCC3, CAB39, CACYBP, CADPS2, CALML5, CALR, CAMK2G, CANX, CAPNS1, CASK, CCDC50, CCND1, CCT3, CCT5, CDC42, CDC42BPB, CDC5L, CDIPT, CDK1,
CDK2, CDK4, CDK5, CENPV, CFL1, CFTR, CHD3, CHD4, CHMP1A, CHMP1B, CHMP2A, CHMP2B, CHMP3, CHMP4A, CHMP4B, CHMP4C, CHMP5, CHMP6, CHMP7, CHP1, CISD2, CKAP5, CLPX, CLTA, CLTC,
CNN2, CNP, CNPY3, COG3, COG4, COMMD3, COPB1, COPB2, COPE, COPG1, COPG2, COPZ1, COQ8A, COX6C, CPNE1, CPNE3, CSE1L, CSNK1A1, CSNK2A2, CTNNB1, CTNND1, CYFIP1, CYFIP2, DCTN2, DCTN3,
DDB1, DDX39A, DDX3X, DDX5, DGKK, DGKQ, DHX16, DIAPH1, DIDO1, DIS3, DNAJA1, DNAJB1, DNM2, DNMBP, DOCK1, DOCK5, DOCK6, DPM3, DST, DUSP3, DYNC1H1, DYNC1I2, DYNC1LI2, ECSIT, EEF1G,
EEF2, EFTUD2, EHD1, EHD4, EIF2B1, EIF2B2, EIF2B3, EIF2B4, EIF2B5, EIF2D, EIF3L, ELMO3, EPB41L2, EPHA2, EPS8, EPS8L2, EPS8L3, ERGIC1, ERGIC3, ERLIN1, ERLIN2, EXOC1, EXOC2, EXOC3, EXOC4,
EXOC5, EXOC6, EXOC7, EXOC8, FAM120A, FARSA, FAT1, FBXO6, FGD4, FLNB, FLOT1, FNBP1L, FRMPD3, GAA, GBF1, GDI2, GIGYF2, GLYR1, GMPS, GNA11, GNAI1, GNAI2, GNAI3, GNAL, GNAS,
GNB1, GOLIM4, GOLPH3, GOPC, GOSR1, GOSR2, GPRC5A, GPT2, GRB2, GRIPAP1, GSK3B, GTF2I, H2AC19, H2BC3, HACD3, HCFC1, HCLS1, HELLS, HGS, HK1, HLA-C, HNRNPH3, HNRNPR, HOOK1, HSP90AB1,
HSPA1B, HSPB1, HTT, IGHA1, IGKC, ILKAP, IPCEF1, IPO5, IPO7, IQGAP1, IQGAP2, IQGAP3, IST1, JAK1, KCND3, KHSRP, KIF1A, KIF20B, KIF2A, KIF4A, KIF5B, KIFC1, KLC1, KLC2, KLC4,
KPNB1, LAMP1, LAS1L, LBR, LDHA, LDHAL6A, LDHB, LGALS4, LGMN, LGR5, LIN7C, LMNA, LMO7, LRCH4, LRP10, LRRC47, LRRK2, MAD2L1, MAGED2, MAP2K3, MAP2K4, MAPK1, MAPK14, MAPK3, MAPK7,
MAPK8, MAPK8IP3, MAPKAPK3, MAPRE1, MARK2, MCM2, MCM3, MELK, MICU1, MIMS1, MMS19, MOGS, MOSPD2, MRPL53, MSH2, MSH5, MTHFD2, MTOR, MVP, MYH9, MYL1, MYL6, MYO1B, MYO1C, MYO1D,
MYO7B, MYOF, NAPG, NAT1, NCAPG, NCLN, NDUFA5, NDUFB4, NFKB1, NIBAN2, NOMO2, NPC1, NRAS, NRBP1, NSF, NSMCE3, NTPCR, NUCLEOLIN, NUDC, NUP107, NUP133, NUP160, NUP50, OSBP, OSBPL10,
PARK7, PBDC1, PCMT1, PCNA, PDCD4, PDCD6, PDCD6IP, PDHA1, PDS5A, PDS5B, PFKP, PGAM5, PGM3, PHB1, PHB2, PIK3C2B, PIK3R1, PIN1, PITPNA, PITPNB, PKM, PKN2, PLA2G4A, PLA2G4B, PLEC,
PLEK2, PLEKHA2, PLEKHA5, PLEKHA7, PLEKHF2, PLEKHG3, PLEKHH1, PLIN3, PLK1, PLS1, POLD1, PPIA, PPM1A, PPP1CA, PPP1CB, PPP1R7, PPP1R9B, PPP2CA, PPP4R3A, PPP5C, PRAF2, PRDX5, PRKAB1, PRKAG1, PRKAR2A,
PRKCD, PRKDC, PRPF6, PSEN1, PSMA4, PSMC6, PSMD2, PSMD5, PSMD6, PTCD3, PTGS2, PTK2, PTP4A1, PTPN1, PYCR1, PYGB, RAB10, RAB11B, RAB13, RAB14, RAB17, RAB18, RAB19, RAB1A, RAB21,
RAB23, RAB2A, RAB33B, RAB35, RAB3GAP1, RAB43, RAB5A, RAB5B, RAB5C, RAB6A, RAB7A, RAB8A, RAB9A, RABAC1, RABEP1, RABL3, RABL6, RAC1, RACGAP1, RACK1, RALA, RALB, RAN, RANBP1, RANBP17,
RANGAP1, RAP1A, RAP1GDS1, RAP2B, RAPGEF4, RASL11A, RBM39, RBX1, RHEB, RHOA, RHOT1, RHOT2, RIF1, RIMS1, RINT1, RMND1, RND2, RO60, RPL10A, RPL11, RPL12, RPL13, RPL14, RPL19, RPL23,
RPL23A, RPL24, RPL3, RPLP0, RPS11, RPS14, RPS15A, RPS16, RPS19, RPS2, RPS20, RPS23, RPS27, RPS27A, RPS3, RPS3A, RPS4Y1, RPS5, RPS6KA5, RPS7, RPS8, RRAS2, RSF1, RSU1, RTN3,
S100A7, SACM1L, SAMHD1, SAR1A, SCAMP1, SCAMP2, SCAMP3, SCARB2, SCFD1, SCFD2, SCP2, SDF4, SEC22B, SEC23A, SEC31A, SEC61A1, SEC61A2, SEC61B, SEL1L, SENP3, SEPTIN10, SEPTIN11, SEPTIN14, SEPTIN2, SEPTIN7,
SEPTIN8, SEPTIN9, SF3B2, SF3B3, SFT2D3, SFXN1, SFXN3, SFXN4, SGK3, SHB, SHMT2, SIGMAR1, SKP1, SLC25A1, SLC25A11, SLC25A13, SLC25A22, SLC25A33, SLC25A4, SLC25A5, SLC25A6, SLC30A9, SLFN5, SLIRP, SMAD2,
SMAD4, SMAP1, SMC1A, SMC2, SMC3, SMC4, SNAP23, SNF8, SNPH, SNX1, SNX12, SNX13, SNX14, SNX2, SNX3, SNX4, SNX5, SPECC1L, SPTBN1, SPTLC1, SSR4, STAG1, STAM, STAMBPL1, STARD10,
STARD5, STAT1, STAT3, STEAP3, STOML2, STX12, STX16, STX17, STX18, STX3, STX4, STX5, STXBP2, STXBP3, SWAP70, SYK, SYNE2, SYNJ2BP, TAGLN2, TAP1, TAP2, TBC1D4, TEC, TFRC, THOC1,
TIMM23, TJP1, TJP2, TLN1, TLN2, TM9SF1, TMED10, TNFAIP8, TNKS, TOM1, TOR1AIP1, TP53, TP53BP2, TPX2, TRAP1, TRAPPC3, TRAPPC4, TRIM24, TRIM28, TRIP12, TRRAP, TUBA1A, TUBG1, TUFM, TXLNA,
TXLNG, UBA52, UBB, UBC, UBE3C, UBXN1, UCHL3, UGGT2, UHRF1, UIMC1, ULK3, UNC93B1, URGCP, USE1, USH1C, USP8, USP9X, VAC14, VAMP3, VAMP7, VAMP8, VAPA, VAPB, VASP, VAV2,
VCP, VIPAS39, VPS16, VPS18, VPS25, VPS26A, VPS28, VPS29, VPS33A, VPS33B, VPS35, VPS36, VPS37B, VPS4B, VPS51, VTA1, VTI1A, WASF1, WASF2, WASHC2A, WASL, WDR5, XPO1, XPO4, XPO7,
XPOT, YME1L1, YWHAE, ZFPL1, ZFYVE1, ZFYVE19, ZW10, ZWILCH, ZWINT
